Disease: Gegenhalten
Species: Homo sapiens
Database: DisGeNET, curated associations
UMLS: C0231519
Class: Finding

Associated genes (5):
- CYP2D6 (cytochrome P450 family 2 subfamily D member 6 (gene/pseudogene)): score 0.30; CTD; 1 papers
- GCH1 (GTP cyclohydrolase 1): score 0.30; CTD; 1 papers
- NPY (neuropeptide Y): score 0.30; CTD; 1 papers
- NTS (neurotensin): score 0.30; CTD; 1 papers
- PDE8B (phosphodiesterase 8B): score 0.30; CTD; 1 papers
